Organism: Mus musculus
Source: Enrichr library MGI Mammalian Phenotype 2017
Set type: genes associated with a phenotype

Genes (17):
Rpgr, Ctnna1, C1qtnf5, Cngb3, Rp1, Stra6, Gucy2d, Rpe65, Ush2a, Ccdc66, Cacna1f, Lztfl1, Lrat, C2ORF71, Lpcat1, Elovl4, Spata7

Set: MP:0008444 retinal cone cell degeneration
